Set: Congenital insensitivity to pain with hyperhidrosis
Species: Homo sapiens
Database: Enrichr library Rare Diseases AutoRIF ARCHS4 Predictions
Set type: genes associated with a disease
Resource: https://amp.pharm.mssm.edu/geneshot/

Genes (200):
CADM1, NSG2, NYAP1, DNER, ABCA9, MYT1, MAP1B, DNAAF9, AKAP9, TMEM163, SVBP, ARHGEF9, NCAM1, NEFM, AL023875.1, BEX1, MAGI2, TMEM121B, NSG1, DDAH2, ZNF891, MCF2L2, UNCX, LINGO1, TCAF1,
SEZ6L2, ISLR2, BRSK2, LUC7L, SYT11, GNAZ, DRAXIN, ZBTB8B, NICOL1, TENM4, NRXN1, KATNAL1, MEIS3, NREP, MLLT11, XKR4, PHACTR3, ADCY2, CCDC122, BEAN1, CELF5, HYKK, TLCD3B, TTC9B, HUNK,
UGT2A1, CEP170, ENO2, PHF21B, SCN3B, EML5, SRRM4, CPNE9, AKAP6, ELAVL2, RIMS2, UBA52P5, FBXL2, LHX5, TRMT9B, CRMP1, KLC1, LPAL2, PGM5P2, KIAA1549, SHD, KHDRBS3, ADAMTSL3, RPS6KL1, TUBA1A,
MORN4, CDKL5, POTEKP, MSANTD3-TMEFF1, ACTG1P12, LHX2, TUBB2A, GPM6A, CNIH2, NHLH1, SCN3A, SANBR, SLC4A8, ODF2L, CHST8, TUBB3, SRGAP3, FXYD6, CLASP2, NOVA1, DPYSL4, ELAVL3, RP1-274L7.4, KIF3A, ZFTA,
FIMP1, PHOX2A, RUFY3, SLC9A4, REEP2, GAP43, GGTLC2, CACNB3, INTU, DDX1, SGIP1, PCDHA4, TMEM169, PLPPR1, GDAP1L1, HAND2, PRPH, GNG4, OR4A14P, FAXC, NACAD, SHC2, STMN4, ST8SIA2, GNG3,
RTN1, MAST1, MAP6, CAMKV, MAP2, DPYSL3, TUBB2B, KIF5C, ANKS1B, CTD-2651B20.5, DPYSL5, PHOX2B, GRIK2, CELF3, TAGLN3, SPDYE7P, TLX2, CHRNA3, PAK3, NEFMP1, INA, ELAVL4, MAGED4B, ATCAY, LSAMP,
LINC03043, NMNAT2, DISP2, NUTM2E, ZNF382, LRATD1, CHRNB2, MPP3, NALF1, RP11-1264N5.1, OPHN1, CPT1C, RP11-164H5.1, TTC3, AC017081.1, TRIM46, AC017081.3, NFASC, SCRT1, SEPTIN3, FAM171A2, ARL10, KALRN, MARCHF4, FAM227A,
GPC2, FNDC5, SBK1, BEX2, NKAIN1, BARHL2, FAM228B, RPAP2, REXO1L1P, APC2, EYS, CNTNAP5, CACNA2D1, MAPT, STMN2, UCHL1, GNRHR2, PCBP4, MYT1L, CTNNA2, DCLK1, ZFHX4, PGM2L1, SPINK9, RP3-403A15.5
